Organism: Homo sapiens
Source: Enrichr library Rummagene signatures
Set type: gene sets mined from supplementary tables of open-access papers
Resource: https://rummagene.com/

Labelled up (263):
UBXN2A KCTD21 HSP90AA1 KDM7A WDTC1 B3GALNT2 AMFR NFATC1 BLCAP MBNL2 ZNF365 CCNG1 FUNDC2 PPP1R3D RNF14 SIMC1 RTN1 ATG9A TBC1D8B JPH1 GAPDH POPDC3 PLCXD2 NOCT SMIM12
VPS37A ABCF3 TNNT3 GNA13 CCND3 AGL C7 PINK1 VWF POLR3A RRAGD SYNM CCDC124 CYP8B1 RGN ASIC1 ITFG1 PDP1 PLA2G7 SLCO5A1 PRKCH NAB2 CNST CDKN2A USP2
DUSP3 CTSB ASB2 LGALSL FAR1 TNFRSF21 TECPR2 KCNE3 TRAF2 ACYP2 TOB1 CDKN1A PHOSPHO1 SLC25A30 CKMT2 DNAJB9 CHAC1 REX1BD HHIPL2 PSMD4 KL STAT4 FEM1A SORT1 ATF3
ATP6V0C ADIPOR2 PIGY SNAP47 XDH ILRUN COPS7A PKM UHMK1 MFNG SLC46A3 ALKBH5 TIFA NPEPL1 COQ9 ACOX2 MRPL34 FBXL15 SAMD8 UBE2G1 PPM1J TNFRSF11B MAFA HAGH PGM1
CD38 KLHL34 JMJD6 RPL3L FBP2 RHOBTB3 MOXD1 ENTREP1 PHKG1 COPS5 GBGT1 IFRD1 PGM2L1 SNAP29 KBTBD12 ANKRD1 COMP DES GLS CAND2 RNF103 SLC37A4 PRKAB2 TNNI2 ZZEF1
MAP2K3 AGPAT5 DAGLB ANKRD10 FHIP1B DNAJB2 NLRC5 DNAJA1 PFKFB3 SH2B2 GIT1 UBAC1 NOS1 CD8A FURIN GSN CD83 RASGRF1 MID1IP1 ERAP1 SUOX SLC8A1 DPP7 KCNJ18 VCPIP1
ARIH2 ADRB2 AQP3 A4GALT DCAF6 SELENOO MGAT4B ALPK1 TOM1 ANTKMT ANO2 PIM3 C1S CD3E ZBTB46 FBXW4 ADORA2B FGL2 SOCS3 NR4A3 PHKA1 PRSS23 PPP1R3C FASTK SLC26A5
SPNS2 BTBD2 ASB14 FRMD5 IDE PRKCQ RNF144B SNX17 MRPL18 FBXL4 CREM ACAD10 TMEM245 TAP2 ANKRD9 MIEF2 PPP1R27 CORO6 COL28A1 TMOD4 MTCL1 DNASE1L3 SAR1B AAMDC IRF1
YY1 ECPAS KCNJ12 AK1 PDE4B PAK1 SLC25A43 TGM4 LPCAT2 TMEM63A MAN2A2 BAG3 USP53 INSYN1 DNAJB4 KCNQ1 USP25 NUB1 RHPN1 SPRTN KLHDC2 SETD7 AOX1 ATP7A GLRX
HSP90AA4P NRGN PDE4D SMCR8 ALKBH4 BRI3 TNK2 SAP30L CD74 MBNL1 IL12RB2 HBEGF IRF7 SBDS OARD1 FOXG1 OPTN TMEM59 MEMO1 PXK NAMPT CRIPT HRH4 PCMTD2 TMCC2
SCRN3 PPP3CA B2M IL2RB TMEM255A FBXO31 PTP4A2 MAPT UCP3 GANC FBXO40 PHYH CLU

Gene list: PMC7816426-12864 2021 7374 MOESM5 ESM.xlsx-UP Regulated genes-Unnamed 1
Study: PMC7816426
